Organism: Homo sapiens
Source: Human Phenotype Ontology gene annotations

Genes with this phenotype in their diseases (3):
- DVL1 (dishevelled segment polarity protein 1): autosomal dominant Robinow syndrome 1 (OMIM:180700, 2/6)
- MED12 (mediator complex subunit 12): FG syndrome type 1 (ORPHA:93932, frequent)
- WNT5A (Wnt family member 5A): autosomal dominant Robinow syndrome 1 (OMIM:180700, 2/6)

Phenotype: Limited elbow extension and supination
Identifier: HP:0005852
Parent terms: is a Limited elbow extension
